regulation of tumor necrosis factor production
Homo sapiens, miEAA, miRPathDB GO Biological process mature

microRNAs (5):
hsa-miR-29a-3p hsa-miR-487b-3p hsa-miR-448 hsa-miR-146a-5p hsa-miR-586
